microRNA set: Stxbp5l
Species: Mus musculus
Database: miEAA, miRTarBase mature

microRNAs (21):
mmu-miR-709 mmu-miR-466n-5p mmu-miR-3065-5p mmu-miR-466j mmu-miR-466i-5p mmu-miR-466d-5p mmu-miR-466k mmu-miR-466h-5p mmu-miR-363-5p mmu-miR-194-5p mmu-miR-466m-5p mmu-miR-301b-3p mmu-miR-298-5p mmu-miR-5135 mmu-miR-804 mmu-miR-1933-3p mmu-miR-466l-5p mmu-miR-3074-2-3p mmu-miR-3089-5p mmu-miR-669m-5p mmu-miR-1195
